regulation of primary metabolic process (GO:0080090)
Danio rerio, FishEnrichr library GO Biological Process 2018

Set type: genes annotated to a Gene Ontology biological process

Genes (14):
irs4a opa3 irs1 si:ch211-284e13 pparab pparda cacybp irs2a pparaa ppardb irs2b si:ch73-335l21 noc3l pparg
